Organism: Homo sapiens
Source: Enrichr library Rummagene kinases
Set type: gene sets mined from supplementary tables of open-access papers
Resource: https://rummagene.com/

Genes (302):
EFNB1 BSPRY CHUK TNF TBX2 PRRX2 MAT2A LAMA4 CASK TYMS CD44 CYLC2 TTR AXIN2 MICB IL6 ADAM17 TGFBR3 MTHFD1 IL4R EPHB2 GSK3B DLX2 TTF2 IL1A
MMP3 MICA TSHZ1 CDH1 INHBB ALX4 NOS3 FST DLX4 MAT2B CRK SNAI1 PITX2 EGFR SLC2A12 NCOA6 XRCC1 FGF18 PALM2AKAP2 SHTN1 ACVR2A DLX5 TCF21 MTRF1L GSTT1
COL2A1 FGFR1 PAX9 GSTM5 SP100 CBS FGF10 SASH1 PTPRS TP63 SCML4 MYOD1 NOG ANKS6 HDAC4 PTPN3 SIM2 HOXA2 ADH1C CYP1A1 MID1 ERBB2 ADTRP ZNF462 MMP14
STAT3 FGFR2 GSTP1 GSTM1 WSB1 TBX22 SHH PRDM16 AUH TGFB2 SFN SMAD4 BMP7 HEMGN STAT5B DHFR GAD1 FOXF2 BMP4 TNS1 CCN2 RSPO3 LUZP1 IL12A NCOR2
DHFR2 ALDH1L1 PAX7 DLG1 TBX10 SPPL2C SHOX2 CHRD FOLH1 MSX1 MTHFD2 PRUNE1 TGFB1 PDS5A ITGAV QRSL1 RARG PDS5B IFNG FOXC2 SPPL3 TP73 GSDMC SLC32A1 PDSS2
NAT2 MTRR HIC1 FZD2 PAX3 PRRX1 NRXN3 PKDCC IL1R1 ITGB3 WNT10A FZD7 BHMT2 MYH9 OSR2 CDON LIF GRB2 MAPT LIPC CRISPLD2 COL27A1 MYH14 ADH1A FTCD
COMT DMPK VAX1 RARA TLR4 MTHFR DMGDH CRHR1 DLX3 IL10 NT5DC1 PITX1 VAX2 MTR SPRY2 SOX5 SLC19A1 OSR1 SDC2 TBX3 GLI2 CYP2E1 ESCO2 SNAI2 HAND2
WNT3A GAB1 PON1 ROR2 CCL2 GLI3 SCN3B ITGB8 FOXO3 SATB2 TGFBR2 PDGFRA PRDX5 SALL3 DLX1 FMN1 MMP16 SHMT2 ERCC2 MNT DHCR7 NECTIN1 BMPR1A WNT7A DPF3
IRF6 HS3ST5 FYN THADA EYA1 GDF6 RSPO2 GART FBP1 GNMT AHCY SMAD3 CTH FOLR3 MN1 FLNA MTERF1 TFAP2A GIPC2 GREM1 MTHFS RYK PKN2 FOLR1 SPRN
SOX11 TGFA RWDD1 SKI PDGFA APAF1 ZNF202 ADH1B GABRB3 PTPRF CLPTM1 SOX9 WNT6 APEX1 TMEM38B SMAD2 CDH2 SUMO1 FOXE1 INPP5E CHD7 OSTM1 WNT5A WNT8A TCOF1
IKZF3 SERINC1 JAG2 MTHFD1L TCN2 MSX2 TAAR6 RFNG TGFB3 BCL3 HSF2 MSC LHX8 SNX3 BARX1 ACVR2B PDGFC COL4A3 KCNJ2 WNT3 PAX6 WNT9B SIX3 FOLH1B SLC12A5
GABBR2 LINC02210-CRHR1 NAT1 COL4A4 RUNX2 OGG1 LEF1 PHC1 EDNRB MAT1A CDKN1C ETS1 EPHB3 FOLR2 FZD1 EPHX1 WNT11 TGFBR1 XRCC3 ARMC2 SOX2 TBX1 SHMT1 MLPH SMAD7
TRIM14 BNC2

Gene list: PMC3424553-supp Gks389 nar-00712-v-2012-File017.xls-Table S8 txt-ACVR1 ACVR1
Study: PMC3424553
